mitochondrial mRNA 3'-end processing
Danio rerio, Gene Ontology annotations

Any process involved in forming the mature 3' end of an mRNA molecule that derives from the mitochondrial genome.

Identifier: GO:0090616
Parent terms: is a mitochondrial RNA 3'-end processing; is a mRNA 3'-end processing; is a mitochondrial mRNA processing
Aspect: biological process
Evidence codes: IBA biological aspect of ancestor

Genes annotated directly (1):
- angel2 (angel homolog 2 (Drosophila)): involved in, IBA
